# intercalated disc (GO:0014704)

Organism: Homo sapiens
Source: miEAA, GO Annotations indirect mature

microRNAs (361):
hsa-let-7a-3p, hsa-let-7a-5p, hsa-let-7b-3p, hsa-let-7b-5p, hsa-let-7e-5p, hsa-let-7f-1-3p, hsa-let-7f-2-3p, hsa-miR-1-3p, hsa-miR-103a-3p, hsa-miR-107, hsa-miR-10b-5p, hsa-miR-1185-1-3p, hsa-miR-1185-2-3p, hsa-miR-122-5p, hsa-miR-1225-3p, hsa-miR-1228-3p, hsa-miR-1233-3p, hsa-miR-1237-5p, hsa-miR-124-3p, hsa-miR-1244, hsa-miR-1245b-3p, hsa-miR-1249-5p, hsa-miR-1250-3p, hsa-miR-1257, hsa-miR-126-5p,
hsa-miR-1262, hsa-miR-1273c, hsa-miR-1276, hsa-miR-1289, hsa-miR-1298-5p, hsa-miR-1303, hsa-miR-1305, hsa-miR-130a-3p, hsa-miR-1321, hsa-miR-136-3p, hsa-miR-138-5p, hsa-miR-139-5p, hsa-miR-142-3p, hsa-miR-145-5p, hsa-miR-146a-3p, hsa-miR-148b-3p, hsa-miR-149-3p, hsa-miR-149-5p, hsa-miR-150-5p, hsa-miR-153-5p, hsa-miR-155-5p, hsa-miR-15a-5p, hsa-miR-15b-5p, hsa-miR-16-5p, hsa-miR-17-5p,
hsa-miR-1825, hsa-miR-185-5p, hsa-miR-186-3p, hsa-miR-186-5p, hsa-miR-190a-3p, hsa-miR-192-5p, hsa-miR-193b-5p, hsa-miR-194-5p, hsa-miR-195-5p, hsa-miR-197-3p, hsa-miR-1976, hsa-miR-198, hsa-miR-199a-5p, hsa-miR-199b-5p, hsa-miR-19a-3p, hsa-miR-200a-3p, hsa-miR-203a-3p, hsa-miR-204-5p, hsa-miR-205-5p, hsa-miR-206, hsa-miR-208a-5p, hsa-miR-208b-5p, hsa-miR-20a-5p, hsa-miR-21-5p, hsa-miR-210-3p,
hsa-miR-2110, hsa-miR-2113, hsa-miR-214-3p, hsa-miR-215-3p, hsa-miR-216a-5p, hsa-miR-216b-3p, hsa-miR-218-5p, hsa-miR-221-3p, hsa-miR-222-3p, hsa-miR-23a-3p, hsa-miR-23a-5p, hsa-miR-23b-3p, hsa-miR-23b-5p, hsa-miR-24-3p, hsa-miR-25-3p, hsa-miR-25-5p, hsa-miR-26b-5p, hsa-miR-27b-5p, hsa-miR-296-3p, hsa-miR-29a-3p, hsa-miR-29b-3p, hsa-miR-29c-3p, hsa-miR-300, hsa-miR-30a-3p, hsa-miR-30a-5p,
hsa-miR-30c-5p, hsa-miR-30d-3p, hsa-miR-30e-3p, hsa-miR-3116, hsa-miR-3133, hsa-miR-3135a, hsa-miR-3148, hsa-miR-3150b-3p, hsa-miR-3161, hsa-miR-3178, hsa-miR-3179, hsa-miR-3180, hsa-miR-3180-3p, hsa-miR-3187-3p, hsa-miR-3196, hsa-miR-32-3p, hsa-miR-32-5p, hsa-miR-3202, hsa-miR-320a-3p, hsa-miR-324-5p, hsa-miR-330-3p, hsa-miR-335-5p, hsa-miR-338-3p, hsa-miR-33a-5p, hsa-miR-33b-5p,
hsa-miR-342-3p, hsa-miR-34a-5p, hsa-miR-34b-3p, hsa-miR-3606-3p, hsa-miR-3613-3p, hsa-miR-3619-5p, hsa-miR-3620-3p, hsa-miR-3622a-5p, hsa-miR-3652, hsa-miR-3657, hsa-miR-3665, hsa-miR-3690, hsa-miR-371a-5p, hsa-miR-371b-5p, hsa-miR-372-5p, hsa-miR-373-3p, hsa-miR-373-5p, hsa-miR-375-3p, hsa-miR-377-3p, hsa-miR-377-5p, hsa-miR-381-3p, hsa-miR-3913-3p, hsa-miR-3924, hsa-miR-3929, hsa-miR-3942-3p,
hsa-miR-3960, hsa-miR-3978, hsa-miR-410-3p, hsa-miR-411-5p, hsa-miR-412-3p, hsa-miR-422a, hsa-miR-423-5p, hsa-miR-424-5p, hsa-miR-4266, hsa-miR-4267, hsa-miR-4271, hsa-miR-4279, hsa-miR-4282, hsa-miR-4293, hsa-miR-4299, hsa-miR-4310, hsa-miR-4311, hsa-miR-4423-3p, hsa-miR-4430, hsa-miR-4432, hsa-miR-4433a-3p, hsa-miR-4433b-3p, hsa-miR-4435, hsa-miR-4464, hsa-miR-4467,
hsa-miR-4471, hsa-miR-4478, hsa-miR-4488, hsa-miR-4505, hsa-miR-4510, hsa-miR-451b, hsa-miR-4530, hsa-miR-4537, hsa-miR-455-3p, hsa-miR-4632-3p, hsa-miR-4638-3p, hsa-miR-4666a-3p, hsa-miR-4668-3p, hsa-miR-4668-5p, hsa-miR-4669, hsa-miR-4683, hsa-miR-4687-3p, hsa-miR-4695-3p, hsa-miR-4695-5p, hsa-miR-4696, hsa-miR-4697-5p, hsa-miR-4699-3p, hsa-miR-4701-3p, hsa-miR-4701-5p, hsa-miR-4710,
hsa-miR-4714-3p, hsa-miR-4716-5p, hsa-miR-4722-3p, hsa-miR-4722-5p, hsa-miR-4725-3p, hsa-miR-4728-5p, hsa-miR-4729, hsa-miR-4733-5p, hsa-miR-4739, hsa-miR-4744, hsa-miR-4747-5p, hsa-miR-4748, hsa-miR-4755-3p, hsa-miR-4756-5p, hsa-miR-4766-5p, hsa-miR-4768-3p, hsa-miR-4775, hsa-miR-4781-3p, hsa-miR-4784, hsa-miR-4789-5p, hsa-miR-4793-3p, hsa-miR-483-5p, hsa-miR-488-3p, hsa-miR-489-3p, hsa-miR-490-5p,
hsa-miR-494-3p, hsa-miR-497-5p, hsa-miR-498-5p, hsa-miR-500a-5p, hsa-miR-501-5p, hsa-miR-5011-5p, hsa-miR-503-5p, hsa-miR-506-3p, hsa-miR-507, hsa-miR-508-5p, hsa-miR-5087, hsa-miR-5089-5p, hsa-miR-510-3p, hsa-miR-5100, hsa-miR-512-3p, hsa-miR-513a-3p, hsa-miR-513c-3p, hsa-miR-5196-5p, hsa-miR-520d-5p, hsa-miR-524-5p, hsa-miR-541-3p, hsa-miR-544a, hsa-miR-548c-3p, hsa-miR-548s, hsa-miR-556-3p,
hsa-miR-557, hsa-miR-5571-5p, hsa-miR-5582-5p, hsa-miR-5589-3p, hsa-miR-5589-5p, hsa-miR-5591-3p, hsa-miR-562, hsa-miR-5681a, hsa-miR-5693, hsa-miR-5696, hsa-miR-5697, hsa-miR-5700, hsa-miR-5708, hsa-miR-5787, hsa-miR-579-3p, hsa-miR-582-3p, hsa-miR-583, hsa-miR-586, hsa-miR-587, hsa-miR-588, hsa-miR-590-3p, hsa-miR-595, hsa-miR-598-3p, hsa-miR-598-5p, hsa-miR-599,
hsa-miR-603, hsa-miR-6086, hsa-miR-6124, hsa-miR-6127, hsa-miR-6129, hsa-miR-6130, hsa-miR-6133, hsa-miR-615-3p, hsa-miR-616-5p, hsa-miR-619-5p, hsa-miR-630, hsa-miR-636, hsa-miR-647, hsa-miR-648, hsa-miR-6499-3p, hsa-miR-6501-3p, hsa-miR-6506-5p, hsa-miR-651-5p, hsa-miR-6512-3p, hsa-miR-6516-5p, hsa-miR-654-5p, hsa-miR-657, hsa-miR-658, hsa-miR-660-5p, hsa-miR-661,
hsa-miR-664b-3p, hsa-miR-665, hsa-miR-671-3p, hsa-miR-6720-5p, hsa-miR-6727-3p, hsa-miR-6730-5p, hsa-miR-6736-5p, hsa-miR-6742-3p, hsa-miR-6747-3p, hsa-miR-6752-3p, hsa-miR-6760-3p, hsa-miR-6760-5p, hsa-miR-6776-5p, hsa-miR-6780b-5p, hsa-miR-6785-3p, hsa-miR-6785-5p, hsa-miR-6786-5p, hsa-miR-6793-3p, hsa-miR-6797-5p, hsa-miR-6801-3p, hsa-miR-6805-5p, hsa-miR-6810-3p, hsa-miR-6814-5p, hsa-miR-6816-5p, hsa-miR-6822-3p,
hsa-miR-6832-5p, hsa-miR-6838-5p, hsa-miR-6840-3p, hsa-miR-6842-3p, hsa-miR-6846-3p, hsa-miR-6847-5p, hsa-miR-6849-3p, hsa-miR-6853-5p, hsa-miR-6865-3p, hsa-miR-6880-5p, hsa-miR-6883-5p, hsa-miR-6888-5p, hsa-miR-7-5p, hsa-miR-7106-5p, hsa-miR-7157-5p, hsa-miR-744-5p, hsa-miR-760, hsa-miR-761, hsa-miR-766-3p, hsa-miR-766-5p, hsa-miR-7703, hsa-miR-7855-5p, hsa-miR-7974, hsa-miR-8057, hsa-miR-8059,
hsa-miR-8064, hsa-miR-8072, hsa-miR-8088, hsa-miR-8485, hsa-miR-877-3p, hsa-miR-889-5p, hsa-miR-9-3p, hsa-miR-9-5p, hsa-miR-944, hsa-miR-98-3p, hsa-miR-98-5p
